# calcium ion-regulated exocytosis of neurotransmitter

Organism: Gallus gallus
Source: Gene Ontology annotations
Aspect: biological process
Evidence codes: IEA electronic annotation

The release of a neurotransmitter into the synaptic cleft by exocytosis of synaptic vesicles, where the release step is dependent on a rise in cytosolic calcium ion levels.

Genes annotated directly (1):
- DOC2B (double C2 domain beta): involved in, IEA

Further genes annotated to more specific terms (2):
STXBP1, SNAP25

Identifier: GO:0048791
Parent terms: is a synaptic vesicle exocytosis; is a calcium-ion regulated exocytosis
Child terms with annotated genes: presynaptic dense core vesicle exocytosis (2)
